elastin metabolic process
Canis lupus familiaris, Gene Ontology annotations

The chemical reactions and pathways involving elastin, a glycoprotein which is randomly coiled and crosslinked to form elastic fibers that are found in connective tissue.

Identifier: GO:0051541
Synonyms: elastin metabolism
Parent terms: is a glycoprotein metabolic process
Child terms with annotated genes: elastin catabolic process (1)
Aspect: biological process
Evidence codes: IEA electronic annotation

Genes annotated directly (1):
- HIF1A (hypoxia inducible factor 1 subunit alpha): involved in, IEA

Further genes annotated to more specific terms (1):
- CTSV (cathepsin V)
